Transcription factor: SMARCA5 (SNF2 related chromatin remodeling ATPase 5) (part 2 of 2)
Species: Homo sapiens
Database: TFLink, small- and large-scale evidence

Targets, continued:
BTBD2, CCDC9, RCE1, SCAF4, NDUFA3, MTX1, SIRT4, MACROH2A1, SEMA4B, TMC6, ZNF362, ARHGAP27, KDM5C, LHX3, CDK1, RGS9BP, MTOR, RBM17, ELMO1, PIK3CA, EIF3M, NDST3, COPZ2, PPP1R16B, PRPF6,
FER, KLHL28, TTYH2, PKN1, STAU2, APC2, MIA2, HOMER2, SP8, DCLRE1B, TST, SMURF2, CHCHD6, TAF13, GNPDA1, ZC3H6, KANSL1, RAB40C, BRD10, YTHDF1, MRPL51, FAM227B, CDV3, JKAMP, PLXNB3,
APOBEC3G, RIF1, KCNH4, LATS1, ACOT13, NBAS, LEMD3, USP38, SCAMP4, PPP1R42, TICAM2, GPR141, DCUN1D1, ADHFE1, ZNF18, TACC2, PRPF3, RAB11FIP1, FAM111B, CDC73, NIN, HSPA4L, MROH1, EPHX2, INKA1,
P3H4, VASP, CCDC12, TNK2, TCF20, SCGB2B2, MGME1, POLRMT, LGALSL, XPO4, ARPC4, GNAI2, TRMT10C, LTBP4, SMARCB1, HIRIP3, SLC2A4RG, PPP1R3D, DAZAP1, GNAT1, PEG3, MACROD2, GNPTAB, CAGE1, GNPDA2,
NTHL1, TECR, GGA2, KLF2, CFAP20, INPPL1, ZNF843, ZNF276, ABCC5, P4HA2, CCND3, NCOR2, SLK, NDUFB7, DMAC2L, STXBP6, DAZAP2, SPATA20, IDH3A, DNAJC25, RASGEF1B, HEXIM2, FOXS1, QDPR, ZNF212,
MAP3K5, CUL5, CLDN7, TTC33, ZNF668, MRPL32, CIROZ, FTCD, UCKL1, INTS1, DHX8, DGCR2, ZGRF1, MCRIP2, EVC2, SDK2, TMOD3, CUX1, EXOC1, DCBLD2, MFSD6, NR1H2, ABITRAM, PRRG2, AP2A2,
ATXN2L, NSMF, RERG, ARRDC3, PASK, CKAP2, DNAH7, TARS3, MBLAC1, BRD7, RNF213, MRPS31, TSPAN14, LRPAP1, ATP6V0E2, CORO2A, TSFM, PPWD1, CDC42BPA, NOG, SMARCC2, EVA1B, AAR2, KLF11, ZNF462,
NKRF, ANKRD35, PSTK, ARHGEF2, S100A1, HDGF, SLC4A5, SMG6, GRAMD1C, PYGL, CMTM3, GPX4, DTX1, EXOSC6, JDP2, MYO19, SLC35D2, VPS53, R3HDM4, ATP6V1G2, MARCHF11, PSMB3, JCAD, SAMD11, MZF1,
TM7SF3, CBX3, GDPGP1, AKAP11, EPG5, PRMT9, NOXA1, SIRT5, TMEM185B, RBM34, SCP2, EMD, CCDC175, HOXB5, PIGL, MAFA, MUS81, BMP1, PDS5A, PRKCD, PCBP4, SLC49A4, GALNT11, ARHGAP22, SNAP47,
MRPL1, IL21R, ARHGEF7, EME2, STRADA, CYTH1, INPP4A, SPESP1, CSDE1, NPHP4, PLEKHJ1, GNB5, TMEM35B, BZW2, TIGD6, PLEKHF2, GFI1B, MAPK9, TANC1, RNF24, SLC4A2, PMP22, DOP1A, C1orf185, ANP32A,
C1orf216, ZFYVE9, SLC35A3, DEPDC5, PIGU, SPHK1, STX16-NPEPL1, SOWAHC, PIP5K1B, PPP1R1A, TXNDC11, FSCN1, DUSP2, ZFAND1, GKAP1, FANCL, DRC10, CDC25B, TRADD, BMPR1B, LONRF2, RABGEF1, SCAND1, SNX12, TCF7,
CD163L1, SVIL, TTC6, CRYBG1, C1orf167, ZNF354B, ANKRD13C, FKBP7, AGO3, COPA, BRICD5, MBD1, METTL25, ADAMTSL5, BAP18, ADAM22, KCNMA1, MTREX, CFAP107, UNC79, HTT, GPN3, ZNF512B, TMEM120B, GSTO2,
HDAC6, AGPAT2, IDH2, ATP6AP1, RSF1, CUTC, GOLPH3, ARL2, TPRA1, BCL7A, KISS1, ACVR2A, GCFC2, RGS6, SLC19A2, C3, MAP4K5, TRAPPC5, TSPEAR, CC2D1A, ACAT2, BTBD3, LRRC37A3, THAP3, TGFB3,
DOLPP1, CARD11, CACNA1A, MGAT1, KXD1, CDR2, NUCB1, NADK, C1orf116, APP, KCNN4, CEP135, NDUFC2-KCTD14, CIRBP, CHRNA4, SELPLG, INO80B, SPECC1L, HIPK3, GOT2, SLC35E2B, NIPSNAP1, PABPC1, RPS2, AMOTL2,
SLC35H1, RIT1, KCTD21, KAT2B, PMEPA1, BAIAP2, TM9SF2, AP4E1, EFCAB14, CARM1, BCL6, KCMF1, CRB2, SYBU, ZNF593, EPC1, WFDC3, CUL3, LST1, FOXJ3, TIGD1, PTK2B, PABPC4, ZFAND4, DOK4,
CBFA2T3, ZNF706, RAB12, ANKRD16, LTC4S, UBE2E3, COPRS, TAPT1, SCN8A, TP53I11, TRGV2, ARHGAP40, MED4, CDC37L1, CTDSP1, SEPTIN9, TTC21B, ADAP1, TMEM121, ANXA9, MTRNR2L5, BORCS8, KMT2B, MAD1L1, ANKMY2,
MT-ND4, TOX4, WASL, SH2D3A, SNX18, GORASP2, PCK2, CCNJ, HNRNPA2B1, NDUFAB1, TMEM123, RIMBP3, CRHR1, SP7, TOB2, OTUD1, SYNM, SIGIRR, USP15, AIFM1, TAF1C, CTDSPL2, DPH7, WDR45B, SCNN1G,
ZNF496, SLC35E1, TLK1, NDUFA11, CD86, NME7, PPP1R9B, CYB5D2, PNRC2, SSC5D, VPS26B, JCHAIN, KDM1A, MEGF8, ADGRB3, ZNF184, PPHLN1, MTF2, PITPNM3, EIF2B4, DUS3L, FMO5, ILRUN, TOP2B, RAB14,
CP, GPNMB, FAM20B, MTERF1, CYSTM1, ING1, KDM4D, CBFB, MPHOSPH10, LOX, NKTR, NCAPH2, H4C1, SOCS3, PLAUR, STX18, SIDT2, NPEPL1, EZH2, KHDC1, FLYWCH1, SOX6, UBTD1, TEX38, CAPZB,
LMF2, ACTB, SPACA9, LYSMD1, TBC1D19, ABCD4, PRKRIP1, CHRAC1, CYB5A, FUBP1, DNAJB4, SPATA17, RNH1, PLAC8, SMG8, ZSWIM3, CYP4F11, ANXA11, AKR7A2, PRDX6, FAM184A, NDRG3, SH2B1, TCF3, FAR1,
METTL26, ULK2, TLCD4-RWDD3, SH3PXD2B, CNTD1, PSMD13, G3BP2, TXNRD1, MTMR14, IER2, UCHL5, ZNF319, SH3BP5L, PDCD7, CDKN2C, STK17A, EML5, ADSS1, RHOA, FAM89B, LRRD1, CUEDC1, TSEN15, METTL9, ARHGDIA,
NCAPH, ANKRD54, NELFB, RHOT1, PTMA, IQANK1, CDK9, ZNF511, EED, REXO4, MYO1D, EPS15L1, FNDC3B, LIPT2, MRPS30, NCKAP1, PTCH1, DHTKD1, ASPSCR1, TMC7, RNF187, SERAC1, HDAC1, ATOSA, SSBP1,
HMOX2, RPS20, TRIM36, MAST3, ERMP1, ARFRP1, DTL, FAM169A, AAAS, ULK4, SF3A3, NME2, CNOT2, NICN1, NUTM1, PPP1R14B, PAXX, BRAP, PSD4, ZSCAN9, NMUR1, MKRN3, FTSJ3, PEX14, PIDD1,
GPC4, TPH2, EIF4H, LGI4, UNC119, UBE2Z, LMAN1, VPS25, MARCHF2, GPATCH4, SLC37A3, KRTAP5-5, FOSL2, TBCD, NRSN2, DDX51, ZMIZ2, R3HCC1, EPHA5, ACVR1, DPY19L1, THEM6, TAOK3, LCMT2, TRIM65,
MYDGF, CIAO3, KAT14, ACTA2, DAAM1, CASD1, PTPRF, BTBD7, RUFY3, OSBP2, HIBCH, SPICE1, FAM193B, STK11, THSD4, ALG10B, IGHMBP2, ARNT, DNMT1, ZCWPW1, RUVBL1, JAG1, PSMB7, PAFAH1B1, MIX23,
COG3, LDLRAP1, PLAC1, MAPK8, PRKAG2, HGS, SHF, SNAP91, POLR2J, NR4A1, TFB1M, ZNHIT2, TNRC18, NUDT21, UBE2O, WARS1, PLSCR5, MUCL1, THOC3, RTN4, MARCHF10, DENND6B, CDK5RAP1, MBTPS1, KLK10,
CCDC112, SYT1, N4BP2, STX4, CCDC6, SOS1, CSK, TARS2, UBFD1, SULT2B1, FCGRT, NFU1, TMPRSS11F, PPFIA3, VPS41, MECOM, GRIP2, DTD1, ODC1, SRP54, RANBP3, KCTD18, CNOT12, ATE1, MSRA,
EPHB6, ARHGEF38, TMTC2, INTS4, PRICKLE3, PRSS35, PURB, PLCG1, MRPL44, CRKL, CCDC25, POLE, SYTL1, ZNF639, KLC2, HLCS, IRF2, CCDC66, MTA1, METRN, CPEB2, PSPC1, SEC31A, TM7SF2, UBE2Q1,
ATP1B3, PPP6R1, SPATS2, ARMC10, GYS1, SLC9A5, FASTKD4, NR1D2, FGD4, LSM11, ABT1, DCUN1D2, RNF216, GNAL, SDK1, PARD3, SCNM1, RCC1L, RPL11, SMARCD2, TNFRSF8, FAM78A, GVQW3, NUDT19, HPS6,
KRTAP10-3, PDGFA, GGPS1, TLK2, ANKRD11, CHST10, RAD52, SRSF9, LRRFIP1, SNRPD2, ENC1, C11orf68, DERL2, KCNIP2, ZFYVE16, LRRC59, HBS1L, TIGD2, ZNF664, EPS8, ITGA4, PTPN2, KLRG1, FBN3, TALDO1,
SUPT4H1, B4GAT1, ECE2, CCNC, SLC39A1, PCBP2, JADE2, SPINT1, HOMER1, CORO1A, C9orf72, IGFBP3, GALNT12, ATP5F1D, MON2, KIF21A, PLEKHM1, PIM3, VWA2, ATXN7L3, ME2, BEGAIN, PRKD2, NECAP2, ADNP,
ERP27, SLC16A10, STYK1, FECH, RASAL1, CARD14, NHSL1, SGPL1, ITGA8, NDUFAF5, SLC38A10, BCL2L1, AURKA, MIB1, ZZZ3, CDH23, SYNRG, QSOX1, MUC1, HECTD1, EFCAB7, SLC16A7, SEMA3F, TPGS1, EEF1AKMT4-ECE2,
PCDH15, RNF38, TREX2, TUSC1, ZNF391, CPNE8, VPS13B, UBE2L3, ACTR6, PLAAT3, METTL16, USP43, DNAJB9, KRAS, NOL11, CYP4B1, FRS2, VPS36, NDUFS4, DNMT3B, GAS7, UCP2, NUS1, STX2, SPTSSA,
IKZF4, VAMP2, CCDC78, TRIP4, VPS13D, RAB26, CLIP1, OSBPL10, ATPAF1, PITHD1, CDK12, ABHD12, NEK6, PCYOX1L, TTLL5, DNAJB1, RAP1GAP, ZFYVE19, BNIP3L, ZNF770, PLAGL2, RBFA, RAB8B, MIF4GD, ZNF605,
NEDD4, TULP1, CTSZ, LRRC34, STPG1, PSMC4, MEGF9, ARHGEF1, RBM28, OGT, AACS, TP53BP2, SUGT1, VPS35L, LSM3, NXPH3, PPA1, ACOT7, BBLN, CRYBG2, KLHL22, MOK, KISS1R, MPC1, TMEM138,
MGST2, ABHD14A, CFAP74, CHMP1A, NT5DC2, DOK7, NOTCH1, SGSM2, GDF11, HBD, AUNIP, CEP170B, ALG12, TXNRD2, CCDC74B, STRBP, RTN4RL1, ARHGEF10, CACNA2D4, ANO6, CRTC3, NDEL1, DUSP22, FOXD1, HK1,
RPL31, INTS15, STAT1, HIGD2B, SIRT7, PLK3, OSBPL8, SMIM29, ARID4A, LYAR, HPS4, DUS1L, USF1, SLC26A11, GRN, GMPS, NEMP2, NKAPD1, LPCAT4, GABRB3, PTGR1, GABARAPL1, KLHDC8B, LRRC25, PKIG,
ZNF398, ESD, ARL2-SNX15, NRF1, STAT6, PHOSPHO1, VMAC, MOB3B, CISD3, CHFR, UGGT2, C1orf53, REST, C1QTNF6, CDK18, WDR1, ELL, ASPHD2, TM4SF1, POLQ, QARS1, EAPP, FAM120AOS, ANKRD40, TIAL1,
ANKRD62, ZSWIM7, ZNF783, SHISAL2A, GPT, TRAF3, HERC1, NACC1, ALKBH5, NIPA1, PIK3CB, LMF1, SPRYD7, NDRG1, ASB6, USP4, SEPTIN2, GRSF1, ARRDC2, TSEN34, UQCC5, DAND5, SESN1, MRPL41, RALGDS,
INPP5E, CCDC127, ANKRD46, RDH13, MELTF, MCOLN1, TESC, WDR19, DYNLRB2, PCGF1, SARM1, PPAN, PAM16, RRBP1, SLC15A4, YWHAG, MIDEAS, HSF2BP, LPCAT1, B4GALT6, NBPF11, USP53, PIERCE2, POLR2L, RPL5,
SCMH1, RHBG, RRP9, MIDN, PPP2R5A, YPEL2, KLF6, SGF29, CD276, MLEC, SLC20A2, ATP5MC3, SLC9A6, CARINH, RPS19, PDCD6, SYNE2, SMIM8, PIK3R2, PIK3C2B, COMTD1, MYCL, ZNF696, CSTPP1, ZNF200,
ZSCAN23, COG1, CNIH1, ODAD4, PALMD, TPRG1, TRIM47, EML3, EPS8L1, RAPH1, RHEB, C14orf93, SIN3A, POFUT1, RALGAPA2, C1QL4, ACACA, ATG4D, PRMT7, RPL23A, ZNF408, BLCAP, FRRS1, FBXO24, CACNA1D,
RAB3IP, CLK2, GRIN3A, GSK3A, CSTF1, ATP2A2, SLC24A1, GTF2IRD1, ZNF385A, MISO1, SALL3, IQCE, CCBE1, MCU, LDLR, KPNB1, ADAMTS7, TMBIM1, CHRD, PAOX, MTPN, NEDD4L, STMP1, DTYMK, HEATR5A,
NCAPD2, SMURF1, LINGO1, ECSIT, PELP1, CTXND1, TRIM35, PDLIM3, CPT1C, RIC1, MAPKBP1, TCTN3, LEO1, ULK3, ADORA2A, RUFY2, TSC22D2, POLR3E, OPA3, PKD2, RAP2C, MTF1, EPRS1, ADARB1, LSM14A,
ZNF821, MAPK1, TIPARP, DNAI4, ACVR2B, GALK1, DTWD1, TOMM40L, CCDC3, EIF1B, HCFC2, CEP104, PRAC1, YWHAH, U2AF2, MT-ND4L, ZWILCH, GLCCI1, PHLDA3, RPH3A, FHAD1, AGO1, SLC2A1, NAA80, FUT8,
CDCA4, ZFAND6, FKBP10, STK11IP, PLCD3, HNRNPU, TTYH3, SHC1, IREB2, GAS2, STIM2, NACC2, TCEA2, USF2, USP46, STKLD1, ABHD3, VIM, E2F1, FBXO11, FYTTD1, C17orf67, SLC8A2, KCND1, HMG20B,
PAK4, KLF16, DNAJC24, WDR45, EPN1, VPS9D1, PBX3, GPCPD1, PARVG, BRD4, ZBTB6, SEPTIN1, CSNK1D, NCKIPSD, POGK, GPR160, RELB, URI1, PRPSAP1, ANKRD13B, TVP23B, HDAC7, WIPF2, ZNF839, TRAF6,
SLFN5, RBIS, SMAD1, PDXK, MRPL52, ITGB4, TFDP2, MMP28, WDR97, NUBPL, FAM171A2, IDE, PTPRK, DOCK1, STUB1, ENDOG, CNEP1R1, TMEM44, PLPP6, PHKG1, BIRC3, FANCC, TOR1A, RRAS2, RPS26,
TDRKH, IFT46, FBXL3, TMEM38B, RPS17, RGL2, POMGNT1, SRPK2, SERPINI1, LRRC4C, TDO2, LPAR1, EEFSEC, B4GALT7, UBE2Q2, DHX15, PPFIA2, TRGV1, ITPRID2, MELK, MARCHF4, SLC66A3, FZD5, NOL4L, RNF207,
ACER3, PER2, PSMD9, FBXL14, DENND4B, TANGO2, VPS37C, DAB1, WIPI2, PBX1, SETX, ZNF569, LIN54, KIF18B, IFITM2, PTK2, KEAP1, CCNY, CLEC16A, RUSC1, TGIF2, PIGZ, TENT5C, MTMR12, FMC1,
PXYLP1, CDK14, UBR1, NUP54, GSN, CCPG1, NRIP1, INO80B-WBP1, SHFL, VAPA, LRP6, PPP1R13L, ARHGEF16, ATMIN, PGPEP1, PRKAA1, TRPM7, ADCY3, STK32B, ELAVL2, FAM47E, IGHV1-3, RAPGEF2, KAT5, SCAI,
LMBR1L, POLR3K, CORO1C, EFNA3, KCNQ4, PHF24, TAF6L, TGFA, FBXL17, TSACC, BICD2, BSDC1, MANEAL, FIBP, ZBTB21, PLD6, SINHCAF, MAPK1IP1L, TMCO4, RABEP2, ARF1, BBS12, VAV1, KSR1, C2CD2,
EXOC6, HMGN1, SEC22B, MARCHF3, INKA2, TUBGCP2, FAM174C, STXBP5L, PDE11A, RAB27A, CAPS2, SLC3A2, SCFD1, PPFIA1, MRNIP, DDX17, FBRS, AIFM3, INTS14, ZFX, RAB11FIP4, HDLBP, NCAPD3, MSMP, SH3BP1,
OPRL1, FAM219B, DDX59, NUP107, BLTP3A, ARID4B, ZBTB39, TMEM108, KMT2A, UQCC6, TNPO3, MBD3L1, PACS2, CALM2, PGLYRP2, CDK5RAP2, ALG1L2, AGO2, NAA35, HERPUD1, NECTIN2, PPP6R3, ZNF48, PHKB, TRABD2A,
PFKP, IL33R, SMPD4, LMBR1, TLCD4, OLFM1, RARG, SLC35F2, NCOA1, DEPDC4, HAUS7, ERP44, EMC10, KLHDC8A, CIC, DYRK4, VAMP1, PARP1, GDF15, CACNG2, B3GNT3, DENND3, GRIK4, ID2, ARHGAP42,
IMMT, XPNPEP1, TNFRSF10C, ZFYVE28, YJU2B, SPG7, GADD45B, HSPA12A, CHMP6, CLSTN3, CALM1, LZTS2, EHBP1L1, MTCL2, FBXW8, RAG1, ARPC3, PKP3, POP7, PARP3, TMEM117, ARMC7, MYL6, GGT1, WSCD2,
ZC3HAV1, KIAA1549, ENY2, SLC29A3, SYNPO2L, SURF4, SUV39H2, TBX6, RRAD, TEX261, FAM78B, ADGRL1, TREX1, CDC42SE1, PIAS3, P4HA1, BTAF1, VARS2, SRCIN1, C15orf61, MRPS16, TRAJ47, PSME1, SEMA3D, NFIB,
SYT17, SLC25A5, TBC1D10A, TYW1, TMPRSS9, PRKAA2, PI4K2A, FAXC, FLCN, TBC1D30, MTDH, TRAPPC9, APBB1, CTPS1, RAP1B, VDAC1, SKIDA1, CCDC180, ITGAL, TCFL5, AP3D1, SAFB, RPS3, SLC35E2A, PDE5A,
ACTN3, IPPK, PRDX5, FAM107B, COX16, HS1BP3, NEK7, ZNF3, PEPD, CTIF, AXIN1, ZNF865, RHOG, IVNS1ABP, AMFR, PACRG, CLCF1, C2orf42, DTNA, EIF4EBP2, NCKAP1L, SAMD10, SVIP, MSH3, UBE2J2,
TONSL, RPL4, GRAMD1A, TP53I3, TICAM1, PRTFDC1, RPL13A, EGLN3, HAGH, LARS1, EDEM1, TRGV4, PCGF5, LPIN3, ALYREF, ZDHHC18, GLE1, CBX1, ZNF217, SRGAP1, COL21A1, DGKZ, MCUB, NOP56, ZNF609,
ENOPH1, MRGPRX3, ORC1, EDF1, ELP5, ZBED11, WNT5A, FAAP20, DCXR, VPS45, NAV2, WDR31, GPX1, MCM10, MRPS2, KCNQ5, LONP1, ALG3, ARMH3, RNASE4, NEURL4, ASRGL1, MBOAT7, NXF1, CSF3R,
PRKAR1A, SLC10A3, SDE2, STAP1, HOXA6, MPG, MRPL21, VTA1, GPR153, LASP1, PATZ1, C1orf21, KATNAL1, ELK4, REXO5, TBC1D5, TINF2, SQSTM1, SCARB1, TSSC4, CELF1, NT5DC4, TIGIT, SENP5, ZPBP2,
EFHD1, OTUD3, NARS2, PAQR3, PSKH1, EXOG, SLC26A6, NSUN6, BTG2, EFHB, FGF9, RPS10, ATP13A3, SDHC, SART1, ELAVL1, POLR3B, ASB3, IL12RB1, PDRG1, ATR, G2E3, TARS1, EPS15, TDRD7,
MPST, CDS2, TMCC1, GFPT2, CD226, PLEKHH1, H6PD, TOP3B, AQP1, ASH1L, B4GALT4, MORF4L2, COXFA4L3, UGT8, SNED1, PCSK7, CBLL1, RNF214, AANAT, KCNC4, SLC9A2, MAN1A2, CROT, TMEM186, CD55,
ZZEF1, VAV3, ENPP3, TIA1, LARGE1, ARHGAP5, PCNX3, DNAJC8, STK10, MED16, EI24, CNKSR3, TIMMDC1, ASF1B, GTF3C2, RIMS1, KMT2E, GRAMD4, BEND6, EGR3, POLD2, NDUFV3, GHR, SETD6, WDR13,
VEGFA, ZFP64, STEAP1, MED17, TM9SF3, RBM47, ATL1, MAP4K2, KRABD3, ITGB5, ANG, SH2D5, H2AC18, RIN1, MARVELD1, ZC3H12A, GPR107, POLM, TMEM259, ADAT2, KDM4B, PRAM1, ADRA1A, ARHGEF12, CD81,
ZNRF1, RHPN1, FBXL16, RHOT2, FKBP8, MTHFD1L, PTPDC1, BIVM, BLVRA, NLRC5, RAET1L, AOC2, TLE5, TRIB2, AKT2, NAPEPLD, NUDT17, APBA1, MAN2A2, SH3BP5, ARRDC1, NICOL1, YEATS2, KIF22, YAF2,
MGRN1, HERC4, PIM1, CXXC5, CMSS1, EHF, SYCP3, NLGN1, SLC25A45, PEX3, ALPL, ZNF568, IER3IP1, CYB5R3, EEF1E1, CDAN1, SLC6A20, NDUFS7, THAP5, EGLN2, GOSR1, ATXN7, CREB3L4, ZNF709, HACD2,
C1GALT1, PSCA, TRIM21, RMND5B, TP53INP2, RNF103, HELLS, CLK3, BRIP1, TIMM21, ARL5A, SH3GL1, TGIF1, CD53, NCAM2, CRAT, ARHGEF17, CENPS, SPAG4, SGSM1, SLC5A3, TMEM25, TMPRSS6, RPS10-NUDT3, CALB2,
GEMIN7, MACO1, RND3, KIAA1671, EML2, XXYLT1, SPAST, EBF4, ADPRS, TRIM55, MYO1H, COL1A1, SNX17, ITGA3, PRKAB1, PDGFRB, ROCK1, TUBGCP3, TACC1, ANAPC5, MAPDA, TMEM263, EHMT1, CREM, COPS5,
ANKRD13D, ALKBH2, FRS3, LUC7L, RGMB, CDA, FZR1, DEFB121, GPR108, CLPB, MEF2B, SLC26A1, DGAT1, TRAF1, ALDH3B1, SFT2D1, LILRB3, COIL, ZNF592, ARID1B, BAZ2A, OLA1, TLL2, SCRN2, CCDC18,
POU1F1, IL17RB, CYC1, LARP7, CARNMT1, LRRC49, FUS, LRP8, CDC20, TAFA2, IVD, STXBP5, DNAJC2, NAF1, PODXL, TRBV13, RMDN1, SBNO1, PLK2, BTBD1, CFAP206, MEPCE, TNFRSF1B, GPR137, EEF2,
SRF, NYAP1, EDNRA, CD164, TFEC, ASNSD1, SEMA6A, CCDC28B, MDM2, HMGA2, PLEKHG7, DYNC2I1, PSEN2, INO80C, FOXD3, CYP4V2, SUCLG1, ZFAND2A, OR2I1, GTF2H4, VPS4A, BBX, PTPN18, PAXIP1, ARK2N,
HTR7, CENPS-CORT, PAFAH2, ZNF786, DDX1, DDX54, OXCT1, TPM4, FBXW7, NIPA2, PRKCSH, STK4, SLC35D4, BTN2A2, CAAP1, CCDC57, CFAP97, TAMM41, CHLSN, JMJD4, SAMD8, ACP2, CA2, ARMH4, LTBP2,
FXYD7, SYNCRIP, SLC13A3, BCR, TOR1AIP2, PITPNC1, SEMA4C, SLC25A23, PNPLA6, ETS2, DDX52, TRNAU1AP, VDR, PRR29, TRMO, FBXL5, TSHR, ZC3H14, NEDD1, TULP4, NFAT5, GEMIN5, KLHL8, FAM162A, GTF2H2C,
ATXN1, SYVN1, RGL1, TMEM39B, MZB1, ETV3, CD46, PTDSS2, CLIP2, ALG5, CLTC, CHCHD10, ARID2, TCF12, NFIC, POLR2D, FBXO15, IL40, PHLDB1, ADRM1, SPPL3, UQCRC1, BIN1, PCDHB4, ECHDC2,
POLR2C, MNAT1, CARHSP1, NUP88, HDAC5, SEC23IP, OSGIN2, ZNF438, PLCD1, NME1, CTSS, ORC5, CYTH3, CDHR3, MICB, PPP1CA, TBC1D31, IRX3, PIERCE1, ABCD3, SMIM5, FMN1, CABLES2, SYPL1, MED11,
ANKRD28, RAMP1, TBCK, ZNF395, TMEM9B, TCF7L2, RPL27, YBX3, ICMT, CNOT11, TM2D1, PREP, TLE4, TOR1AIP1, PUDP, IRAK2, TMED7, PLXDC1, ACTR3B, TTC39C, LMX1B, CIZ1, CDIPT, PDE4A, PSME2,
FOSB, SRC, CNN1
